VX-702
Homo sapiens, Probes & Drugs

Targets (13):
- MYLK (myosin light chain kinase): biochemical pActivity 8.52
- ROCK1 (Rho associated coiled-coil containing protein kinase 1): biochemical pActivity 5.6
- ALK (ALK receptor tyrosine kinase): biochemical pActivity 8.7
- PRKD3 (protein kinase D3): biochemical pActivity 5.6
- MAPK10 (mitogen-activated protein kinase 10): biochemical pActivity 6.11
- MAPKAPK2 (MAPK activated protein kinase 2): biochemical pActivity 9.52
- MAPK11 (mitogen-activated protein kinase 11): inhibitor; biochemical pActivity 7.77
- ACVR2B (activin A receptor type 2B): biochemical pActivity 7.04
- NLK (nemo like kinase): biochemical pActivity 6.8
- PI4KB (phosphatidylinositol 4-kinase beta): biochemical pActivity 5.48
- MAPK14 (mitogen-activated protein kinase 14): inhibitor, modulator; biochemical pActivity 8.43; drug target
- MAPK9 (mitogen-activated protein kinase 9): biochemical pActivity 5.58
- PRKD2 (protein kinase D2): biochemical pActivity 5.3
